Gene set: abnormality of the maxilla
Species: Homo sapiens
Database: Harmonizome dataset HPO Gene-Disease Associations
Description: An abnormality of the Maxilla (upper jaw bone). (Human Phenotype Ontology, HP_0000326)
Link: http://compbio.charite.de/hpoweb/showterm?id=HP:0000326
Set type: phenotype
Association: gene-phenotype associations by mapping disease genes to disease phenotypes
Measurement: association by data aggregation

Genes (56):
ADAMTS10, ALX3, CDC6, CDKL5, CDT1, COL1A1, COL5A1, COL5A2, COLEC11, CREBBP, DCHS1, EDA, EFEMP2, FAT4, FBN1, FGD1, FGFR1, FGFR2, FLNB, GLI2, IL11RA, KCNJ2, KDM5C, KIFBP, LBR,
MAFB, MECP2, MED12, MMP2, NFIX, NRAS, ORC1, ORC6, PAX3, PITX2, PRKAR1A, PTCH1, PTEN, RAB23, RAB3GAP2, RIPK4, RUNX2, SCARF2, SKI, SLC12A6, SMAD4, SPART, STAMBP, STRADA, TMCO1,
TP63, TWIST1, UBE3A, UPF3B, VPS13B, ZBTB20
